Organism: Homo sapiens
Source: Enrichr library Virus-Host PPI P-HIPSTer 2020
Set type: human proteins that interact, or are predicted to interact, with a virus or viral protein
Resource: http://phipster.org/

Genes (20):
- PPP2R2A (protein phosphatase 2 regulatory subunit Balpha)
- SRC (SRC proto-oncogene, non-receptor tyrosine kinase)
- LILRB1 (leukocyte immunoglobulin like receptor B1)
- BRCA1 (BRCA1 DNA repair associated)
- STAT1 (signal transducer and activator of transcription 1)
- SUMO1 (small ubiquitin like modifier 1)
- SUMO2 (small ubiquitin like modifier 2)
- VCAM1 (vascular cell adhesion molecule 1)
- GRB2 (growth factor receptor bound protein 2)
- PAICS (phosphoribosylaminoimidazole carboxylase and phosphoribosylaminoimidazolesuccinocarboxamide synthase)
- UBD (ubiquitin like modifier D)
- MSN (moesin)
- ARHGEF4 (Rho guanine nucleotide exchange factor 4)
- UBC (ubiquitin C)
- FN1 (fibronectin 1)
- SQSTM1 (sequestosome 1)
- BAG3 (BAG cochaperone 3)
- EZR (ezrin)
- RAD23B (RAD23 nucleotide excision repair protein B)
- STAT3 (signal transducer and activator of transcription 3)

Set: Cowpox virus CPXV091 protein (gene: CPXV091 CDS)
